# MP:0003691 abnormal microglial cell physiology

Organism: Mus musculus
Source: Enrichr library MGI Mammalian Phenotype 2017
Set type: genes associated with a phenotype

Genes (28):
Aqp4, C9orf72, CCL13, Ccr2, Cd200, Clcn2, Clcn3, Cx3cr1, Dock3, Egr1, Eif2b5, Grn, Idua, Ifnb1, Il6, Lep, Lyn, Psap, Npc1, Parp1, Plat, Plg, Pten, Ptger2, Rhbdf2,
Cd36, Ticam1, Tlr4
